Phenotype: resistance to chemicals: increased (tubercidin)
Species: Candida albicans SC5314
Database: Candida Genome Database phenotype annotations
Parent terms: is a resistance to chemicals: increased

Genes whose perturbation gives this phenotype (7):
- NOC4 (ribosome biosynthesis protein): null, heterozygous diploid, competitive growth PMID:17604452
- ENP2 (ribosome biosynthesis protein): null, heterozygous diploid, competitive growth PMID:17604452
- UTP5 (Utp5p): null, heterozygous diploid, competitive growth PMID:17604452
- CNT (Cntp): repressible, heterozygous diploid, classical genetics PMID:17604452; null, heterozygous diploid, competitive growth PMID:17604452
- ALK8 (Alk8p): null, heterozygous diploid, competitive growth PMID:17604452
- RRP9 (Rrp9p): null, heterozygous diploid, competitive growth PMID:17604452
- NOP14 (snoRNA-binding rRNA-processing protein): null, heterozygous diploid, competitive growth PMID:17604452
